Compound: MSOP
Species: Homo sapiens
Database: Probes & Drugs

Targets (5):
- GRM6 (glutamate metabotropic receptor 6): antagonist; biochemical pActivity 4.1
- FFP: biochemical pActivity 4.6
- GRM7 (glutamate metabotropic receptor 7): antagonist; biochemical pActivity 4.4
- GRM2 (glutamate metabotropic receptor 2): antagonist; biochemical pActivity 5.3
- GRM8 (glutamate metabotropic receptor 8): antagonist; biochemical pActivity 5.3
